GO term: positive regulation of dendrite development
Species: Sus scrofa
Database: Gene Ontology annotations
Description: Any process that activates or increases the frequency, rate or extent of dendrite development.
Identifier: GO:1900006
Parent terms: is a positive regulation of neuron projection development; is a regulation of dendrite development; is a positive regulation of developmental process
Regulates: positively regulates dendrite development
Aspect: biological process
Evidence codes: IBA biological aspect of ancestor; IEA electronic annotation; ISS sequence or structural similarity

Genes annotated directly (4):
- BMP7 (bone morphogenetic protein 7): involved in, IEA
- DAB2IP (DAB2 interacting protein): involved in, IEA
- PACSIN1 (protein kinase C and casein kinase substrate in neurons 1): involved in, IBA
- PTN (pleiotrophin): involved in, ISS; IEA
